GO term: amyloid fibril formation
Species: Candida tropicalis MYA-3404
Database: Gene Ontology annotations
Description: The generation of amyloid fibrils, insoluble fibrous protein aggregates exhibiting beta sheet structure, from proteins.
Identifier: GO:1990000
Parent terms: is a protein metabolic process; is a supramolecular fiber organization
Aspect: biological process
Evidence codes: IEA electronic annotation

Genes annotated directly (1):
- PGA59 (Pga59p): acts upstream of or within, IEA
